Bacillus safensis: curated Gene Ontology annotations
Source: UniProt-GOA
Evidence codes: EXP inferred from experiment; IDA direct assay

cyanide hydratase activity (molecular function, GO:0030196)
- cynD (Cyanide dihydratase): enables, EXP PMID:35762789

formamidase activity (molecular function, GO:0004328)
- cynD: enables, EXP PMID:35762789

cyanide catabolic process (biological process, GO:0019500)
- cynD: involved in, IDA PMID:35762789
